Mitral valve stenosis
Homo sapiens, Enrichr library Jensen DISEASES

Set type: genes associated with a disease
Resource: http://diseases.jensenlab.org/

Genes (9):
BUB1B, CEP57, F2, IPO13, MTERF1, PDZK1IP1, PHF12, PRPSAP1, VMAC
